# hemin

Organism: Homo sapiens
Source: DSigDB
Evidence: text mining of abstracts

Genes named with it (181):
- CYCS: PMID 22045633, 23478332, 22629926, 23517284, 20430642, 23280746
- SLC52A2 (solute carrier family 52 member 2): PMID 24469080, 24056020, 23475203, 24673163, 21315811, 22159698
- RHO: PMID 23049323, 22058337, 20827392, 21775216, 21070897, 22892400
- UBL4A: PMID 22607146, 20160535, 20716294, 23390166, 23390166
- CEACAM3: PMID 23356995, 24211463, 23659573, 23488856, 23427829, 24240164
- HSPB2: PMID 20410505, 20410505, 20732999, 20732999, 24323422
- PRDX5: PMID 20417532, 21204951, 24065975, 21346101, 22939033
- TLR4: PMID 20472612, 20472612, 23123728, 22394415, 22394415, 24084741
- DPYS: PMID 20606257, 23480178, 23480794, 23325557, 24670063, 22928870
- FLVCR1: PMID 20823265, 22992020, 20222826, 21238504, 21593354, 21765894
- CXCR1: PMID 21330952, 19645053, 20869513, 21888402, 21090799, 21693314
- IDO1: PMID 21322487, 24088531, 22112538, 21028817, 23751345, 20530717
- NOS3: PMID 20868689, 21709153, 20006999, 22718607, 22457359, 22685116
- REXO1L1P: PMID 22607146, 23455942, 22256987, 24454990, 22642161, 22939033
- FN1: PMID 20807204, 23154285, 22906267, 24140713, 24454978, 24260182
- CYB5D2 (cytochrome b5 domain containing 2): PMID 19968755, 24065878, 23228349, 24466094, 24466094
- HFE: PMID 19860995, 23458397, 23353019, 21361388, 24021674, 24184271
- ENO1: PMID 21518848, 22821387, 21915767, 22309769, 21181420
- CFB: PMID 23873568, 23650367, 23666536, 23755042, 22616859, 24447894
- IMMT: PMID 24166960, 22375032, 21388144, 24159813, 24861678, 21048046
- HMOX1: PMID 20966033, 20966033, 23068042, 23068042, 19956091, 22284711
- HLP: PMID 20601222, 21997754, 20346909, 21177853, 21177853, 22186076
- SYF2: PMID 20524697, 22594621, 23624263, 23474537, 20121274, 22711329
- HP: PMID 21159311, 22841869, 19650711, 23418677, 23223086, 22900885
- MT-CYB: PMID 24680835, 20237831, 20411561, 24841564, 24211630, 21503671
- PRSS3: PMID 23011661, 24274278, 20845933, 23746411, 21036157, 19814715
- CYP17A1: PMID 19793597, 19793597, 22266943, 22266943, 21446712, 21446712
- TXN: PMID 20500879, 21644999, 23752465, 24175748, 19902380, 24065975
- ALB (albumin): PMID 19956091, 21819123, 23356863, 25095422, 21327555, 22342655
- SLC40A1: PMID 23991927, 19997898, 23176785, 20525315, 21177266, 21925516
- CSF2RA (colony stimulating factor 2 receptor subunit alpha): PMID 21863743, 24220034, 20211245, 22009742, 22837396, 22482042
- XDH: PMID 20152414, 24470099, 22781641, 21745143, 23009681, 24843120
- CD244 (CD244 molecule): PMID 24107224, 21375273, 21156812, 23296089, 21510666, 20637316
- CYLD: PMID 21042600, 22863907, 22276813, 20602528, 23043460, 22881289
- HPD: PMID 24769213, 22084241, 21316255, 23167198, 24959723, 22566208
- HBG2: PMID 22607146, 22649539, 24858681, 24342540, 22957789, 22954160
- RGS6: PMID 22821387, 24938797, 22957700, 23180044, 21447374, 23009681
- GYPE: PMID 22347861, 22749334, 22749334, 20668247, 22558097, 22558097
- COX8C: PMID 21320452, 21726654, 21231929, 22778102, 24704585, 24704585
- RNY1: PMID 21505948, 22766018, 21205037, 21673093, 22991161, 22419743
- CYB5A: PMID 20502841, 24297440, 21129218, 21129218, 24100138, 23709268
- FECH: PMID 22712763, 20303407, 20228423, 20488877, 23516484, 23610429
- FDXR: PMID 21491561, 20097805, 24701824, 24334658, 19779713, 20576606
- EPHB2 (EPH receptor B2): PMID 22923740, 22470341, 21525764, 23419834, 19925812, 19833168
- MMP9: PMID 21911059, 20678173, 20678173, 24655000, 22004613, 22724024
- CYP21A2 (cytochrome P450 family 21 subfamily A member 2): PMID 23359706, 23359706, 22262854, 22262854, 22292588, 21446712
- RNASEH2A: PMID 20626554, 20351094, 21325398, 21911919, 23560949, 20006635
- KRT10: PMID 20472612, 21792930, 20580535, 21967851, 23425954, 21555518
- SUOX: PMID 20158265, 22229742, 20502841, 22854042, 22057690, 24470099
- SCD: PMID 21490767, 22242847, 24304352, 24304352, 24304352
- PRG4: PMID 24049667, 20153806, 23681825, 21880720, 21069463, 23883148
- CHMP2B: PMID 22060282, 23176785, 21079975, 22860081, 22860081, 21346101
- GTF2A1L: PMID 20832261, 21042600, 22276813, 21483961, 23845477, 20174705
- NGB: PMID 20643048, 24966924, 24914975, 21304818, 21704585, 20518498
- GLRX: PMID 22389494, 19811920, 21769609, 21769609, 19902380, 20889129
- CYP46A1: PMID 22859721, 22859721, 23288837, 23288837, 23288837, 23604141
- HAMP: PMID 22992020, 23282250, 22113871, 24888568, 23850818, 23991927
- BRIP1: PMID 21948522, 24681888, 24630724, 22107958, 24801208, 24613679
- UROD: PMID 20941734, 23970950, 21217007, 20331820, 24587102, 21270338
- NONO: PMID 20621145, 23935953, 21642412, 20603160, 20484676, 19950187
- F3: PMID 20888711, 22127833, 22285816, 23810126, 22962411, 24401818
- IL10: PMID 23592614, 20211185, 19731067, 22164452, 22164452, 24201221
- POR (cytochrome p450 oxidoreductase): PMID 23651100, 23832577, 20599740, 21659470, 21659470, 21194630
- PRRT2: PMID 21262347, 21445237, 20061555, 20729208, 22541814, 19833168
- ROS1: PMID 20707646, 20529661, 23326340, 24216104, 23339309, 23889209
- ABCA1 (ATP binding cassette subfamily A member 1): PMID 22404351, 22923740, 21709153, 20061555, 23805070, 22052915
- PVALB (parvalbumin): PMID 22760676, 22339872, 21782983, 23153315, 24002046, 21823631
- LYZ: PMID 24140870, 23117154, 20869514, 23355332, 23530434, 22137268
- GPX1: PMID 22173827, 22184448, 23455942, 23770319, 23952581, 23439326
- BCL2: PMID 25050134, 20965838, 20979658, 19731067, 21396424, 20514418
- CYP2B6: PMID 21958168, 23297356, 22825429, 20601222, 23172243, 20860521
- DGCR8: PMID 22768307, 20506313, 24449907, 24449907, 24910438, 24166303
- ATN1: PMID 21999759, 20334669, 22038601, 23220591, 20097858, 23208089
- POLD4: PMID 23260460, 24719331, 21467572, 20515663, 21525764, 21928347
- ABCG2 (ATP binding cassette subfamily G member 2 (JR blood group)): PMID 21593354, 20626554, 22115866, 22248732, 22248732, 21175590
- LTF: PMID 21126234, 21455261, 22554901, 23530434, 22745846, 22287607
- PDC: PMID 20089857, 21999518, 21726654, 24268904, 23984680, 24047514
- HMOX2: PMID 23235481, 21765894, 20389079, 24021581, 22664830, 22331189
- HEBP1: PMID 21440679, 20800521, 20062840, 23228704, 21533649, 23580430
- INS: PMID 23858089, 22404351, 22709942, 20395228, 24918436, 23852701
- VCAM1: PMID 24125540, 22168142, 20306336, 22696214, 24056745, 24277079
- VEGFA: PMID 22746189, 24654820, 22932708, 23904790, 23590152, 24632331
- HSD17B6: PMID 23463547, 23554636, 23587789, 24297440, 24495285, 20022212
- PPOX: PMID 22273380, 23852872, 21910705, 21259066, 21642412, 20417053
- ALAS1: PMID 24821812, 24821812, 20015225, 20427485, 24235220, 23024262
- AGT: PMID 22518281, 20588179, 23721883, 20305660, 20157049, 22456182
- KRIT1: PMID 23159936, 20868689, 24211446, 21864726, 22128174, 20718865
- CP: PMID 19968959, 21673164, 20067302, 22458666, 20363295, 21106523
- WDTC1: PMID 22191804, 23300708, 23716140, 23275168, 21498777, 22248260
- CYP20A1: PMID 21348511, 22123119, 21420927, 20797613, 21445994, 22820521
- MTG1: PMID 19818878, 21725643, 22009742, 22153346, 23057727, 23961771
- TNF: PMID 21159893, 20638379, 22586395, 20065159, 21372182, 20678173
- CASP3: PMID 22434730, 20380592, 23592614, 20979658, 21235278, 24741983
- PRMT1: PMID 22496243, 22496243, 19533605, 19533605, 22058337, 21397650
- CYP51A1: PMID 19923211, 24100138, 23638723, 20973917, 22615293, 22615293
- PRDX1: PMID 20332091, 20332091, 22486165, 23526214, 22194458, 21385868
- CYP2C8: PMID 21970686, 23463547, 23554636, 22076061, 21348511, 22123119
- ACKR5: PMID 22077364, 23216607, 20881452, 24651442, 20307321, 21460246
- PSEN2: PMID 21423976, 24607617, 20166673, 20095579, 22717695, 24600682
- NFKBIL1: PMID 22749334, 22982575, 22982575, 22232210, 22232210, 24151358
- PPIG: PMID 20939998, 24576089, 24295134, 24023924, 22186076, 22669670
- SLC26A1: PMID 19998483, 21745425, 22445099, 22120038, 22459801, 22459801
- PHF11: PMID 21131182, 23648596, 22107958, 21946436, 23094798, 21871474
- OPTN (optineurin): PMID 21761881, 21955752, 22620865, 25101000, 21767470, 24107224
- PLXNA3 (plexin A3): PMID 24054257, 23695206, 20146436, 21726535, 20869513, 23338702
- IGHMBP2: PMID 23838521, 20508144, 20508144, 23056320, 21414390, 22923740
- CASP1: PMID 23580430, 21414390, 22923740, 20351094, 21185934, 20643109
- TP53: PMID 24393655, 24685134, 24685134, 23455377, 22160079, 23538684
- BLVRA: PMID 23536765, 20157261, 23042203, 23176158, 24813317, 24095978
- AMBP: PMID 23157686, 24185004, 22096585, 22512701, 24489717, 23766848
- GCK: PMID 24063254, 23226098, 21870836, 24365332, 20130467
- MAPK3: PMID 23235157, 21325018, 21325398, 23298644, 20940016, 21123734
- DLX3: PMID 20400222, 21413763, 23333332, 23083473, 20047315, 20421301
- PPP1R12A: PMID 23470432, 22900885, 23766858, 22922649, 20807704, 22096039
- FTH1: PMID 21545274, 21041989, 24504733, 22950017, 21712541, 22302482
- LDHA: PMID 21696234, 21950064, 21950064, 24329963, 24455798, 24741983
- CBS: PMID 20155941, 21875066, 22240119, 21480614, 21184140, 20308073
- IL27: PMID 19818781, 22574589, 22574589, 20081544, 21069936, 24097973
- FTL (ferritin light chain): PMID 25097723, 21673164, 21673164, 21673164, 22561545, 22561545
- MSC: PMID 21310927, 21627978, 21627978, 19997898, 24509859, 20427704
- TRAPPC9: PMID 21804307, 21599023, 24280034, 22875773, 19790248, 23363555
- ATP4A: PMID 24350629, 22238345, 21120554, 21320464, 21658365, 22100820
- F9: PMID 23334217, 21725571, 23001991, 23534943, 20949139, 24519466
- EDN1: PMID 21914349, 21914349, 24417960, 22906267, 22906267, 22261087
- SOD1: PMID 25084376, 23013214, 21878327, 20380592, 20361867, 22020097
- HPX (hemopexin): PMID 22465006, 21819123, 23755951, 23628066, 24344252, 22943852
- IFNAR1 (interferon alpha and beta receptor subunit 1): PMID 22273380, 23935953, 21259066, 23324528, 20814629, 22190498
- ATP1B1: PMID 20300601, 22837396, 22115866, 22919633, 21098872, 21357526
- PGRMC1: PMID 21918976, 21918976, 23805070, 24065878, 24065878, 22292588
- SHE: PMID 20400562, 21126505, 22081937, 22402225, 23151674
- USO1: PMID 22457802, 23278312, 21414390, 19049846, 20233299, 22307279
- STAT3: PMID 23226098, 23226098, 20600583, 21593278, 25072782, 23967200
- IREB2: PMID 19965627, 20674864, 21940823, 23994517, 21333694, 20558735
- SLC25A16: PMID 23143252, 20615990, 24192374, 23695249, 22500029
- HSPA4: PMID 21792930, 24125540, 20654107, 22128174, 20521618, 21755988
- TAS2R62P: PMID 22267507, 20334669, 24333763, 21726535, 21557446, 23220591
- HBB: PMID 24991732, 23947894, 23643742, 22587393, 21803893, 22263778
- PALS2: PMID 21123168, 20427485, 21086163, 23246033, 20081544, 24349609
- PTK2B: PMID 23480354, 21123734, 24140584, 21161163, 23442249, 23731386
- NFKB1: PMID 20061555, 20307321, 20351099, 20619277, 22724024, 21936382
- GSTK1: PMID 20145100, 20557923, 22333527, 22445099, 21808055, 24704543
- CD4: PMID 23893806, 23555157, 22574589, 24800523, 20081544, 21069936
- LPO: PMID 21297906, 21784315, 22187667, 21298808, 20461536, 24049667
- KEAP1: PMID 25019514, 21852618, 22459801, 23419834, 23061798, 23766848
- CDCA7L: PMID 24733432, 21265772, 23683062, 25019316, 21244362, 24673795
- AKR1B1 (aldo-keto reductase family 1 member B): PMID 23226098, 21879948, 22188488, 24928244, 21574546, 20130467
- ACO1 (aconitase 1): PMID 21610725, 21166997, 20380592, 21348241, 23344952, 20674864
- IL6: PMID 20936104, 22077364, 24604352, 22394415, 19909986, 21867382
- DDR2: PMID 22387619, 23051580, 20861024, 23970950, 21036157, 22257139
- APP: PMID 23115192, 22805236, 23555765, 24813317, 22412990, 23350672
- AHR: PMID 21840383, 20837117, 22120038, 22761424, 20188822, 20221682
- PTGS1: PMID 20196542, 23217259, 21266582, 21266582, 23979592, 23220097
- PITX1: PMID 21265791, 24437974, 24260293, 23866833, 24231018, 24506729
- ICAM1: PMID 20638379, 21693314, 21693314, 20881452, 20349048, 22168142
- PNPLA3: PMID 20702578, 23538684, 24205160, 22234917, 22445099, 21148661
- TCOF1: PMID 22159049, 22050329, 20849086, 21536423, 24206055, 24502233
- ARSB: PMID 21737922, 22398385, 24166784, 24166784, 21207956, 21627978
- WNT2: PMID 21348856, 21348241, 21940823, 21117319, 22016365, 21346101
- MTR (5-methyltetrahydrofolate-homocysteine methyltransferase): PMID 22235993, 23714423, 21782448, 24033954, 22811666, 21255303
- SLC25A20: PMID 22461332, 22586905, 24460970, 22103542, 22532008, 24288003
- NDUFA5: PMID 21696234, 22466956, 22148861, 24419079, 24787126, 20487293
- CBL: PMID 22234917, 20406850, 19903700, 19903700, 22905243, 22716961
- FXN: PMID 24046773, 21166997, 23859349, 24411698, 22095894, 22155640
- ISYNA1: PMID 21212316, 21276833, 20592038, 20950274, 23159936, 20656003
- ATP8A2: PMID 23373670, 20463401, 21414200, 20400643, 24845818, 24316280
- MLYCD: PMID 23150230, 22786442, 23030718, 20411915, 21480614, 20572679
- HMBS: PMID 21855406, 23562909, 22038601, 22038601, 19861948, 23308205
- SETD2: PMID 23526997, 22932708, 22750196, 22613607, 21413014, 20819234
- PRDX2: PMID 20300601, 21883791, 22897337, 22246506, 20858569, 20223800
- MPO: PMID 22296341, 22907927, 20981671, 21491557, 21958168, 21856428
- NRG1: PMID 20938051, 23395172, 22303006, 22174408, 20971949, 23506900
- IRF6: PMID 23239972, 20039303, 23123728, 21709153, 20061555, 20729208
- DECR1: PMID 22698962, 21177853, 21591685, 22282475, 22438843, 22545110
- AURKB: PMID 22864238, 24733297, 20078084, 21258071, 23508959, 22949628
- CYGB: PMID 20078059, 23297356, 20196593, 21530484, 22076061, 22864238
- PDXP: PMID 22738154, 22240119, 22977242, 21262193, 22683464, 23984351
- SLC7A1: PMID 20972700, 24222618, 20332091, 22732946, 20428565, 21723851
- HCCS: PMID 21907713, 21907713, 21570394, 21570394, 22257001, 23150584
- PPARG: PMID 22746189, 19903700, 20020468, 22529699, 21558877, 21115498
- FOXC2: PMID 21503671, 21834532, 23754593, 20592038, 23159936, 23832577
- IL1B: PMID 21372182, 20678173, 19909986, 19950187, 20020468, 20036306
